ZNF705E (zinc finger protein 705E, pseudogene)
Homo sapiens, ChEA3 tissue library, muscle

Content: genes co-expressed with the factor in samples of this tissue

Co-expressed genes (300):
ZSCAN5C, KLF18, PRSS58, PRR23D2, ZSCAN5DP, PRR23D1, ZNF705A, ZSCAN4, AC073135.3, PNP, FAM90A27P, TRIM51, RP11-321E2.13, FRG2B, FRG2, RP11-60C6.8, PRAMEF8, RFPL4B, TRIM43B, TRIM51BP, NLRP4, FAM90A28P, C1DP2, TRIM53CP, RP11-60C6.5,
TRIM48, RP11-432M8.17, KHDC1P1, RP11-554D14.4, RPL7P35, PRAMEF15, HNRNPCL2, TRIM43, NT5C1B, TRIM51CP, RP11-432M8.11, ZNF217, TRIM49B, RP11-432M8.2, CTB-25J19.1, RP11-366M4.8, PRAMEF20, RFPL1, PRAMEF26, SLC34A2, PRAMEF36P, PRAMEF28P, KDM4E, CCNA1, RP11-432M8.13,
CTC-512J14.5, PRAMEF33, PRAMEF6, PRAMEF14, RFPL2, RP11-432M8.8, NT5C1B-RDH14, TRIM49C, RP11-123G9.1, RP11-60C6.6, KHDC1L, MBD3L5, TRIM64FP, PRAMEF9, RP11-366M4.14, RP11-265D19.6, TPRX1, TRIM43CP, ALYREF, RP11-735A19.2, TRIM51DP, DUXA, TRIM64, TRIM51HP, ZNF280A,
HNRNPCL3, FAM90A25P, NEUROG2, PRELID3BP4, PRAMEF12, LEUTX, AC004870.5, CTC-360J11.5, SSU72L5, PRAMEF1, RP11-366M4.19, FRG2EP, RP11-440D17.5, TPRX2, TRIM51FP, PRAMEF5, SSU72L4, TRIM51G, RP11-56P9.11, RP11-321E2.6, SIAH1, RP11-257K9.8, MBD3L2, RBBP6, DEFB119,
RP11-432M8.9, PRAMEF25, KRT19P1, PRAMEF11, TRIM53BP, ZSCAN5B, NXF1, RFPL3S, ZNF296, STARP1, DPPA3, HNRNPCL1, B3GALNT2P1, MBD3L3, DNTT, ALPG, AL008723.1, TRIM53AP, ZNF705D, CTD-2325A15.3, PRAMEF13, PRAMEF10, TRIM51EP, PRAMEF18, C1DP3,
PRAMEF22, PRELID3BP6, TRIM64B, DBR1, SSU72L2, CTD-2132H18.5, GTF2F1, RP11-321E2.11, PRAMEF7, SNAI1P1, AC073135.2, ZNF705G, PRAMEF17, RP11-56P9.4, FOXR1, CTC-360J11.6, RP11-506B6.7, FRG2C, RP11-707M1.9, RP11-63E5.1, RP11-107P7.1, ZNF679, SRSF8, TAF4B, FAM90A2P,
TRIM49D1, KLF17, RP11-313I2.10, ATP5PBP3, TRIM49D2, FAM90A17, PRAMEF2, RP11-360K13.2, RP11-321E2.5, FAM90A10, PRAMEF27, USP29, ODC1, RP11-321E2.10, TFIP11, RP11-72M10.5, PRAMEF30P, C1DP4, PRAMEF4, RP11-313I2.7, RP11-440D17.1, RP11-88I21.1, RP11-738O11.9, CLEC17A, RP11-219H23.2,
RP11-1217F2.22, RBMXP4, ATP5PBP7, AC084121.17, ZNF214, RP11-351I21.7, RP11-471N19.1, RP11-72M10.8, PTP4A1, ZNHIT6, ZNF551, FAM90A23, EOMES, RP11-435F17.3, PRAMEF32P, SPTY2D1, TRIM64EP, NFYA, ZNF735, RFPL3, RP11-432M8.19, ZIM3, FRG2FP, PRAMEF35P, INSM1,
RP11-292I17.1, AL031601.4, CTR9, SPANXN3, TRIM49, RP11-357K9.2, USP17L8, RP11-1236K1.8, SETP21, CT476828.11, CT476828.22, CTC-287O8.1, RP11-432M8.3, CKBP1, BRDTP1, PHB1P11, PRAMEF34P, KRT8P50, UBTFL7, RP11-10F11.3, BECN2, BHLHE22, SSU72L6, OR2W6P, FAHD2P1,
AC009237.4, RFPL4A, FOXO1B, RP11-432M8.12, NUP58P1, PRR20C, H1-6, DUSP21, CTB-14A14.2, FAM90A13, PRELID3BP7, SLC10A4, PSPN, RP1-102E24.6, PRR20A, PRR20B, PRR20D, PRR20E, AC018892.8, ARC, MAP2K4P1, DDIAS, OR2B6, RP11-1195F20.7, DUXB,
SPAG11A, FBXO33, HMGB3P23, EEF1A1P36, KLHL15, UBTFL6, RP11-456P18.2, RFPL4AL1, SIRT1, USP17L7, SPMAP2, OXSR1, UTS2, MED26, UBTFL1, RP11-72M10.2, PIGHP1, TRIM36, TRIM64DP, SRRT, SYNJ1, FAM218A, RP11-365H23.1, RP11-163O19.16, RP11-680E19.2,
UBTFL5, TRIM60, CCR8, TAS2R2, PRAMEF31P, AVPI1, YTHDC1, FAM90A7, ZNF705B, APOOP2, RP11-404J24.1, RP11-358N4.6, OR10H1, FAM90A9, AP000648.3, FAM90A15, RP1-131F15.2, TRPC5OS, UBE2FP1, EXOSC10, SOX9, RP11-163O19.1, CDKN2AIP, LIPF, RP11-466G12.2
